Organism: Rattus norvegicus
Source: Rat Genome Database disease ontology annotations
Evidence codes: ISO sequence orthology

Genes annotated directly (1):
- Nfatc2 (nuclear factor of activated T-cells 2): ISO from OMIM; ISO from ClinVar PMID:25741868

Disease: JOINT CONTRACTURES, OSTEOCHONDROMAS, AND B-CELL LYMPHOMA
This disease is an autosomal recessive systemic disorder characterized by the development of painless fixed contractures of the joints in early childhood. There is evidence of abnormal chondrocyte homeostasis, resulting in contractures, osteopenia, and the development of osteochondromas. Laboratory studies show abnormal levels and function of B- and T-cell subsets, and patients can develop B-cell lymphomas or malignancies.
Identifier: DOID:9008054
Synonyms: JCOSL; NFAT1 DEFICIENCY
Parent terms: is a B-cell lymphoma; is a Osteochondroma; is a Contracture
